# PMC3669416-pone.0064838.s005.xls-wTP53-TP53 TP53

Organism: Homo sapiens
Source: Enrichr library Rummagene transcription factors
Set type: gene sets mined from supplementary tables of open-access papers
Resource: https://rummagene.com/

Genes (232):
PBRM1, RACK1, TRAF2, PCNA, TBP, HSPA9, H2AC20, CTBP1, NEDD4, COPS4, DDX17, SRSF3, PAFAH1B3, CALCOCO1, H3-5, TSC1, HNRNPH1, DISC1, PSMD11, MAPK6, GSK3B, DDB1, NEDD8, TIAM1, CGN,
YY1, HAT1, LUC7L2, HGS, USP28, FKBP2, HDAC3, COPS6, PSMD2, TRIM27, RAF1, RNF31, TP73, UCHL5, RPS27A, HSP90AA4P, DTX3L, SERPINB9, RFFL, MCM3, UBE2G2, TUBB3, IRF8, BTRC, PSMA3,
ANP32A, RBBP7, NPM1, KHDRBS1, NUCLEOLIN, CDKN2A, CDK9, IKBKB, DCC, PTK2, CENPA, PRMT7, H3-3A, WWTR1, MDC1, AR, TRAF1, RCC1, HNRNPUL1, BANP, PIK3R1, UBE2U, USP7, RPA2, KIF5C,
CBX3, OPTN, CDK5, YWHAG, CCDC85B, EP300, CSNK2B, EEF2, ELP1, CSNK2A3, ANP32CP, MEPCE, ANXA7, ING1, CSNK2A1, CASP6, SMN1, MAP3K3, CSTF2, BAG6, KLC1, TRA2B, CASP8, KIF5B, XRCC6,
PTPRS, YWHAQ, ARR3, TJP2, IMMT, RBBP4, RASSF8, UIMC1, UBE2I, PABPC3, MARK3, POU5F1B, NEDD4L, LRIF1, SUMO2, E2F1, HSPA8, CRTC2, PAK1, CUL1, CUL4A, RPAP1, HIF1A, CHAF1A, MGMT,
MDM2, TSC22D1, YWHAZ, AGO3, MCM2, TNFRSF1A, SF3B3, RBCK1, VIM, HDAC4, SRRM1, TERT, SIRT7, SMN2, CFLAR, NDEL1, RILPL2, CREBBP, RPL5, BRAF, PLK1, ITPRID2, KLHL13, TUBB2A, RB1,
ITCH, SAMSN1, PRPF40A, PRP4K, MCM7, ARRB1, ABL1, RUNX3, RAD21, BCL3, GABARAPL2, MAGED1, HDAC5, PPFIBP1, CHGB, MSL2, PUF60, UBE2D1, DYRK2, IGF2, HSPA4, PDCD4, TTR, HDAC1, PML,
PRMT1, SUMO1, ESR1, EPB41L2, BAG2, SRRM2, TERF1, NOP56, PSMD4, CTSB, AKT1, KLHL12, DCAF7, WDR62, TP53, YWHAE, PRMT5, STAU1, TNFAIP3, KAT5, FKBP3, NCOR1, DDX27, RIPK1, PABPC1,
HSP90AA1, ATF3, HEXD, PIN1, POU5F1, SFN, SUV39H1, TRADD, RAI14, DENND4A, RAC1, TRAIP, RPLP1, PRKCA, ATM, MBIP, RIC8A, MAPK3, TRIM28, AMFR, CRMP1, PPM1D, RPA1, CSNK1A1, UBC,
RAD23A, EHMT1, PSMC6, COPS3, CDKN1A, PSMD1, BRD7

Study: PMC3669416
